Organism: Homo sapiens
Source: Harmonizome dataset GeneRIF Biological Term Annotations
Set type: biological term
Association: gene-biological term associations from literature-supported statements describing functions of genes
Measurement: association by literature curation

Genes (44):
AHR APOA1 AQP1 ASS1 ATF2 BDKRB1 BDNF CD59 CDKN1A CFH COMT CTNND1 CXCR1 CXCR2 CXCR4 CYBB CYP1A1 EP300 F3 HMOX1 IKBKB KCNN3 KCNN4 KLF2 KLF4
MAP2K5 MAPK7 MIR101-1 MIR126 MIR19A MMP7 MTOR NFE2L2 NQO1 NR1H3 NTRK2 PLAT PLAU RHO RPGR SIRT1 TNF VASP ZBTB33

Gene list: laminar
